Organism: Homo sapiens
Source: Rat Genome Database disease ontology annotations
Evidence codes: IAGP association of genotype and phenotype; ISS sequence or structural similarity

Genes annotated directly (1):
- FRRS1L (ferric chelate reductase 1 like): IAGP from OMIM; IAGP from ClinVar PMID:16199547; IAGP from ClinVar PMID:17576681; 6 more

Disease: developmental and epileptic encephalopathy 37
A developmental and epileptic encephalopathy characterized by onset of intractable seizures or abnormal movement in the first years of life and developmental delay or regression after seizure onset that has material basis in homozygous or compound heterozygous mutation in the FRRS1L gene (604574) on chromosome 9q31.
Identifier: DOID:0080435
Synonyms: DEE37; early infantile epileptic encephalopathy 37; EIEE37
Parent terms: is a early infantile epileptic encephalopathy; is a autosomal recessive disease; is a developmental and epileptic encephalopathy
